Gene set: RELA
Species: Homo sapiens
Database: Harmonizome dataset MotifMap Predicted Transcription Factor Targets
Description: v-rel avian reticuloendotheliosis viral oncogene homolog A. NF-kappa-B is a ubiquitous transcription factor involved in several biological processes. It is held in the cytoplasm in an inactive state by specific inhibitors. Upon degradation of the inhibitor, NF-kappa-B moves to the nucleus and activates transcription of specific genes. NF-kappa-B is composed of NFKB1 or NFKB2 bound to either REL, RELA, or RELB. The most abundant form of NF-kappa-B is NFKB1 complexed with the product of this gene, RELA. Four transcript variants encoding different isoforms have been found for this gene. [provided by RefSeq, Sep 2011] (NCBI Entrez Gene Database, 5970)
Set type: transcription factor
Association: target gene-transcription factor associations predicted using known transcription factor binding site motifs
Measurement: association by computational motif search

Genes (170):
ADTRP, AGO1, AHDC1, AHI1, ALAS1, ALG6, ANK2, ANXA5, ARHGAP26-AS1, ARHGEF40, B2M, BCL3, BCL6B, BICC1, BIRC3, BMP2K, C10orf55, CACHD1, CD40, CD86, CDH2, CDK8, CHD2, CHD9, CISD1,
CLIC5, CLPTM1, COMMD3, COMMD3-BMI1, CREB1, CSF1, CSF2RB, CSRP1, CXCL1, CYLD, DSP, DTX4, ECPAS, EGFR, EGOT, EGR2, ELF3, EML2, ENO3, ENTREP1, ETV3L, FAM178B, FAM187A, FBRS, FLJ31104,
FOXP4, FOXS1, FTHL17, G3BP1, GATA4, GLRA2, GREM1, GRK3, HERC2, HIVEP1, HMGB1, HS1BP3, IKBKE, IKZF3, IRF8, ITGB8, ITPKC, KAT7, KCNA2, KDM2A, KIAA1217, KIT, KREMEN2, KSR1, LHX8,
LINC00486, LINC00570, LOC284648, LOC729683, LRCH1, LTB, MADCAM1, MIR1538, MIR3973, MIR4322, MIR4505, MIR4734, MLLT11, MSL1, MSX1, MTMR1, NAV1, NCS1, NDUFS2, NEK6, NFATC1, NFKB2, NFKBIB, NTRK1, NUDT14,
OPTN, ORAI1, PACS1, PAK3, PAK4, PARK7, PARP8, PATJ, PAX3, PDZD2, PEA15, PFN1, PI3, PIM1, PLEKHG3, PNKD, PPP1R16B, PPP6C, PRDM2, PRR5L, PTPRR, RAB10, RAPGEF4, RBP5, REL,
RELT, RIPK2, RPS6KA1, RPS6KA4, SEC24A, SETD5, SH2B3, SH3GLB1, SLC12A8, SLC30A2, SLC44A1, SORL1, SOWAHB, SOX13, SPATS2, STX17, SUPT4H1, SYNPO, SYT1, TDRD10, THADA, TLX1, TM4SF1, TNFAIP3, TNK2,
TOM1L1, TOR3A, TRAF3IP3, TRPT1, UBE2E1, UBL7, UCK2, UNC13B, VANGL2, VASH2, VCAN, VIM, VRTN, ZBTB1, ZC3H12A, ZFP91, ZFP91-CNTF, ZMYND15, ZNF436-AS1, ZNRF1
